anterior/posterior axon guidance
Sus scrofa, Gene Ontology annotations

The process in which the migration of an axon growth cone is directed to a specific target site along the anterior-posterior body axis in response to a combination of attractive and repulsive cues. The anterior-posterior axis is defined by a line that runs from the head or mouth of an organism to the tail or opposite end of the organism.

Identifier: GO:0033564
Synonyms: anterior-posterior axon guidance; anterior/posterior axon pathfinding
Parent terms: is a axon guidance
Aspect: biological process
Evidence codes: IBA biological aspect of ancestor

Genes annotated directly (1):
- UNC5B (unc-5 netrin receptor B): involved in, IBA
